microRNA set: Leukemia T-Cell
Species: Mus musculus
Database: miEAA, miRWalk Diseases mature

microRNAs (4):
- mmu-miR-106a-5p
- mmu-miR-19b-3p
- mmu-miR-20b-5p
- mmu-miR-92a-3p
